Organism: Homo sapiens
Source: Harmonizome dataset GO Biological Process Annotations
Set type: biological process
Association: gene-biological process associations from curated gene annotations
Measurement: association by literature curation

Genes (46):
- ACVRL1 (activin A receptor like type 1)
- AGTR2 (angiotensin II receptor type 2)
- AKT1 (AKT serine/threonine kinase 1)
- AMOTL1 (angiomotin like 1)
- ANGPT1 (angiopoietin 1)
- ANGPT2 (angiopoietin 2)
- ANGPT4 (angiopoietin 4)
- APOE (apolipoprotein E)
- CIB1 (calcium and integrin binding 1)
- CSNK2B (casein kinase 2 beta)
- DLL4 (delta like canonical Notch ligand 4)
- EFNA1 (ephrin A1)
- EPHA2 (EPH receptor A2)
- FGF2 (fibroblast growth factor 2)
- FOXC2 (forkhead box C2)
- GDF2 (growth differentiation factor 2)
- HDAC5 (histone deacetylase 5)
- HDAC7 (histone deacetylase 7)
- HDAC9 (histone deacetylase 9)
- HMGB1 (high mobility group box 1)
- HRG (histidine rich glycoprotein)
- HSPB1 (heat shock protein family B (small) member 1)
- ITGB1BP1 (integrin subunit beta 1 binding protein 1)
- KLF4 (KLF transcription factor 4)
- MAP2K5 (mitogen-activated protein kinase kinase 5)
- MAPK14 (mitogen-activated protein kinase 14)
- MMRN2 (multimerin 2)
- NF1 (neurofibromin 1)
- NOTCH1 (notch receptor 1)
- NR2E1 (nuclear receptor subfamily 2 group E member 1)
- PDCD10 (programmed cell death 10)
- PDGFB (platelet derived growth factor subunit B)
- PLCG1 (phospholipase C gamma 1)
- PRCP (prolylcarboxypeptidase)
- PRKCA (protein kinase C alpha)
- PRKD1 (protein kinase D1)
- PRKD2 (protein kinase D2)
- PTGS2 (prostaglandin-endoperoxide synthase 2)
- RGCC (regulator of cell cycle)
- SH3BGRL3 (SH3 domain binding glutamate rich protein like 3)
- SRPX2 (sushi repeat containing protein X-linked 2)
- TGFB1 (transforming growth factor beta 1)
- THBS1 (thrombospondin 1)
- VASH1 (vasohibin 1)
- VEGFA (vascular endothelial growth factor A)
- VEGFC (vascular endothelial growth factor C)

Gene set: regulation of blood vessel endothelial cell migration
Any process that modulates the frequency, rate or extent of the migration of the endothelial cells of blood vessels. (Gene Ontology, GO_0043535)
Link: http://amigo.geneontology.org/amigo/term/GO:0043535
